microRNA set: Brain stem cancer
Species: Homo sapiens
Database: miEAA, MNDR precursor

microRNAs (23):
hsa-mir-130a, hsa-mir-140, hsa-mir-99a, hsa-mir-224, hsa-mir-29a, hsa-mir-106b, hsa-mir-93, hsa-mir-129-2, hsa-let-7b, hsa-mir-363, hsa-mir-29c, hsa-mir-22, hsa-mir-196b, hsa-mir-542, hsa-mir-34a, hsa-let-7c, hsa-mir-20a, hsa-mir-146a, hsa-mir-134, hsa-mir-424, hsa-mir-629, hsa-mir-18b, hsa-mir-193b
